# ATF5 (activating transcription factor 5)

Organism: Homo sapiens
Source: ChEA3 tissue library, upper GI
Content: genes co-expressed with the factor in samples of this tissue

Co-expressed genes (300):
CD300LB, FOLR2, RNASE1, CTC-563A5.4, RP11-548K12.2, ADGRG5, RNASE6, HHEX, FPR1, LTC4S, CD86, RP11-101O6.2, TYROBP, TNF, CSF1R, DOK2, TFEC, IL4I1, HCST, SCB-64M4.1, SIDT1, CCR5, THEMIS2, LYVE1, CLDN19,
MRPS36P1, GPR183, FYB1, RNASET2, RP11-157G21.2, RPL13P2, FCER1G, VMO1, SIGLEC7, PSTPIP1, HPGDS, AIF1, MS4A7, LAIR1, CREG1, RP11-368M16.6, ITGB2, WDFY4, HSPA8P14, CST3, MS4A4A, VSIG4, CTD-2290C23.2, WAS, HLA-DMA,
AC008759.1, POU2F2, GPR171, STX11, SNX20, RP3-522P13.1, ARHGAP9, EVI2A, PLD4, GAGE1, BLACE, RNF144B, PARVG, SRGN, LY96, MS4A6A, FTL, HSFY1, SPNS3, FCGR1A, C1QB, CXCR4, HLA-DMB, GMFG, RCSD1,
AC004556.1, RETN, C1QA, SYNGR2, ABRACL, KLHDC7B, NCF4, EAF2, P2RY14, LYN, SCN4B, RP11-44F21.4, PCMTD1P2, RP11-297L17.6, RP11-365D9.1, HLA-DPB2, AL049794.1, BMS1P13, RGS18, RP11-204K16.1, CYRIA, PPP1R3D, RP11-392P7.1, RP3-405J10.5, C1QC,
ATP5PDP4, NAT1, SLC6A8, ZNF683, OVGP1, ATP8B4, CREM, DPEP2, RPS10P28, IL10RA, AC107983.4, IFI30, SLC46A3, CCR1, CYTH4, ARHGDIB, SINHCAFP2, EVI2B, CXCL16, ARHGAP25, FGD2, RP11-299J3.6, MAF, LPAR5, PLEK,
TLR1, IL15RA, WFDC2, ASCL2, NCF1B, FMNL1, POMP, AMPD3, F13A1, MAFB, ZNF124, FES, LAPTM5, ARRB2, TNFRSF1B, FTH1, IGFLR1, HLA-DRB1, RP11-120B7.1, MYO1F, BHLHE41, CLIC2, MED26, CORO1A, FSTL4,
RP11-543B16.1, USP15, KIF17, GPR82, TBXAS1, FAM162A, IRF8, HBEGF, CASP1, MCUR1, PTAFR, RGS1, RPL35P1, FCGRT, TLR5, RPEL1, CD33, WIPF1, TCL1A, GSAP, CD36, CD4, ACTR3C, CD58, BMF,
DPH6, CHN2, PRR5L, C3AR1, DDIT4, ADAP2, GK, TPT1, RP11-377D9.1, ABCD2, KLF2, ZNF257, NCF2, DRAM2, TLR7, PLTP, CCL4L2, CISD2, EPSTI1, PRDM9, FMO9P, KPTN, RP11-229M1.2, CASS4, CCDC152,
SUMO4, HLA-DRB3, DBIL5P2, AC018738.2, MAPDA, HCK, KCTD9P4, GPR34, RP1-89D4.1, MKRN2OS, RP11-102M11.1, WFDC3, RABGGTA, VAMP8, PAOX, PTMAP4, OR7A5, LUZP1, CDC42SE2, RAP2B, RP11-9J18.1, HLA-DPB1, PRKCD, AC008074.1, RELB,
RAX2, CYBA, DHRS12, SESN1, RP11-429P3.2, ANXA2R, AC092933.4, RP11-668G10.2, ALOX5, SAT1, UVRAG, COX5B, CHMP1B, RP11-550C4.4, RNASEK-C17orf49, WHAMM, NPC2, PNP, MNDA, CDH23, LPAR6, TNFSF12, HERPUD1, HAAO, TFF3,
ABI1, GGPS1, RPL7P41, CREB3L4, BMS1P11, FTLP3, PEX3, SH3RF2, CD14, NAP1L4P1, ANXA7, LMO2, GSDMB, HLA-DRA, PCF11, PKNOX1, LILRB1, HESX1, SLC13A3, MRC1, RPL32P3, TNFRSF11A, HLA-DRB4, KCNH5, ZSWIM3,
PTPRC, TNFSF13, AD000671.6, GIMAP1, OTULINL, SCGB1A1, SLA, RP11-341N2.5, ALCAM, HNRNPA1P3, OXGR1, SKIC8, ITM2B, CFAP119, BPNT1, FBXL13, PDE6B, ATP6V0E1, HSPA2, CASP16P, TGDS, ICOSLG, PRAM1, FUT3, PISD
